replication fork reversal
Rattus norvegicus, Gene Ontology annotations

Replication fork processing that involves the unwinding of blocked forks to form four-stranded structures resembling Holliday junctions, which are subsequently resolved.

Identifier: GO:0071932
Parent terms: is a replication fork processing
Aspect: biological process
Evidence codes: IBA biological aspect of ancestor; IEA electronic annotation; ISO sequence orthology; ISS sequence or structural similarity

Genes annotated directly (6):
- Parp1 (poly (ADP-ribose) polymerase 1): involved in, ISS; IEA; ISO
- Carm1 (coactivator-associated arginine methyltransferase 1): involved in, ISS; IEA; ISO
- Zranb3 (zinc finger RANBP2-type containing 3): involved in, ISO
- Dna2 (DNA replication helicase/nuclease 2): involved in, IBA
- Hltf (helicase-like transcription factor): involved in, ISO
- Slc25a16 (solute carrier family 25 member 16): involved in, IBA
